Organism: Homo sapiens
Source: Harmonizome dataset TISSUES Text-mining Tissue Protein Expression Evidence Scores
Set type: tissue
Association: protein-tissue associations from automated text-mining of biomedical literature
Measurement: association by text-mining

Genes (352):
SMR3B, MANBA, ISCA2, GUSB, SCCPDH, UGP2, MPG, MN1, BTNL2, ADH1A, GLUD1, AMY1B, AMY1C, AMY1A, SCP2, EIF3M, NAA15, PAPSS1, PCK2, TXN, MGAM, PCYT1B, PCK1, FBP1, SLK,
NDUFAB1, ORM2, MDH1, CEPT1, IPPK, AASS, NSL1, HAO2, HAO1, CHPT1, MYB, ZNF644, WDR55, MDH2, VPS11, CAT, WNT10A, TRIM46, PKLR, SUGP1, CST4, LAP3, ZYX, PFKM, CHMP1A,
PKM, DECR1, IQUB, BRWD3, ASIC5, TIGD1, PCYT1A, FA2H, ALB, GANAB, UBAC1, RNASEH2A, TPI1, RAB17, OPA3, GPI, ARL6IP4, TSPO, MPI, AMY2B, AGL, GLA, DPP8, GSE1, SNF8,
PRDX6, AGPS, ESF1, WFDC5, P4HB, CHMP2A, PYGB, ARHGAP4, PYGL, PYGM, GANC, SAXO6, TFDP3, THBD, GBE1, LGMN, A2M, WFDC12, MAP3K6, SNIP1, HK1, RGL2, CLEC1A, SERPINA4, ACP3,
POLN, NGLY1, HHAT, MGAT4C, HIBCH, PDHX, ISYNA1, MDS2, TAB2, GGPS1, HSFX1, HSFX2, GRIA3, E2F7, CHKA, UFM1, PIK3C2G, CTSB, PPA1, KDELR1, MGARP, ACP1, CALR, ASPG, DNAH8,
SUPT6H, ASXL1, GPC2, IL2RG, TMBIM4, CTSH, APLF, PSMC5, ATAD2, PMS1, KPNA3, GAA, SENP3, MRPL58, PTGDR, OSTF1, ALDOC, DGKQ, ABI3, ALDOB, FDPS, CDIPT, SNRK, GLI1, ELF2,
PFDN4, PIK3C2B, EEF1A1P6, AP1M1, PRP4K, NIN, SALL1, H3-7, BHMT, TLK1, H3-3A, H3-3B, TXNDC12, OR3A1, SULT2B1, RAB28, SSR2, ETFA, LTB, ALDOA, PARP3, STK4, WNT2B, GAPDH, CIAPIN1,
AMY2A, ADH4, CFAP20, MAP4K5, CTSF, SPAG5, CALM3, CALM2, CALM1, PRKD3, PLK4, PFN4, KPNA1, PCYT2, GPHA2, BET1, MAT1A, ETHE1, SEC61A1, GPC1, BIN3, DNAJC22, NAGPA, EEF1A1, GCNT2,
NCR3, ADH1B, LINS1, EIF5, SORD, PIF1, YIPF2, CTSA, SORBS2, ARF1, PFN2, ADH5, TERF1, SERPINB8, TUBA1A, PFN1, COX5B, GNB1L, PLA2G5, SERPINB1, SKAP2, MSC, ZFR, SELENOI, CABP1,
PLBD2, DERL1, GZMM, SPEN, KAT7, GYS2, RAB3D, RBM15, MARK2, GPR162, UQCRFS1, CSN1S1, MOCS2, OSBP, GNAS, SRRM2, CDC16, PRPS2, SLC38A4, POLD1, ATN1, KCNIP4, RPS14, USP2, TMPRSS15,
PGM1, NFYB, CA5A, LSM4, RAB25, INCENP, DYRK1A, PRPS1, TPT1, VANGL1, DGKA, DPP9, BAIAP2, DHPS, GRIA1, GSR, UBE2H, MCM7, C1S, GYS1, YBX1, EMILIN1, GLE1, ACLY, PRCP,
INVS, GSTM1, TP53INP1, CS, DNTT, PSMD4, USP5, IDH2, ATAD3A, CAPN2, TTN, KRTAP1-3, VIT, XCL1, SRM, CTSC, SLN, KRTAP1-1, GPC3, AASDHPPT, CTSL, BIK, DNASE1, MEA1, NUP214,
KIN, LGALS4, VEZF1, SLC25A18, SRSF1, FNDC3A, CHIA, NDST1, GCK, ADRA1D, NOTCH2NLA, RFC1, NOTCH2, YARS1, STAP2, SLC25A3, CYP2B6, PIK3C3, MEOX2, NFYA, KLHL2, ACSS2, PGD, CUL3, ACO2,
DYNLRB1, MAT2A, ATP6V0A1, TUB, OLR1, GGH, PIK3CB, LPAR2, RFC2, RIPK4, GSTP1, AP1M2, EFNA5, NMT1, AP2M1, C1R, TBK1, SRI, PIK3CG, GLO1, MED25, AMBP, OGT, ASPSCR1, GSTA3,
GSTA4, GSTA2

Set: endosperm
A triploid nutritive tissue resulting from the fusion of a haploid sperm nucleus with the two haploid polar nuclei in the ovule of angiosperms. (BRENDA Tissue and Enzyme Source Ontology, BTO_0000390)
